Organism: Xenopus tropicalis
Source: Gene Ontology annotations
Aspect: molecular function
Evidence codes: IEA electronic annotation

Genes annotated directly (1):
- dph5 (diphthamide biosynthesis 5): enables, IEA

GO term: diphthine methyl ester synthase activity
Catalysis of the reaction: 2-[(3S)-amino-3-carboxypropyl]-L-histidyl-[translation elongation factor 2] + 4 S-adenosyl-L-methionine = diphthine methyl ester-[translation elongation factor 2] + 3 H+ + 4 S-adenosyl-L-homocysteine.
Identifier: GO:0141133
Parent terms: is a protein methyltransferase activity; is a S-adenosylmethionine-dependent methyltransferase activity
